RP11-498C9.16
Homo sapiens, miEAA, NPInter mature

microRNAs (23):
- hsa-miR-487a-3p
- hsa-miR-340-5p
- hsa-miR-154-3p
- hsa-miR-6504-3p
- hsa-miR-190b-5p
- hsa-miR-374c-5p
- hsa-miR-452-3p
- hsa-miR-3064-3p
- hsa-miR-192-3p
- hsa-miR-486-3p
- hsa-miR-149-3p
- hsa-miR-369-3p
- hsa-miR-190a-5p
- hsa-miR-4676-3p
- hsa-miR-129-5p
- hsa-miR-542-3p
- hsa-miR-409-5p
- hsa-miR-374a-3p
- hsa-miR-490-3p
- hsa-miR-655-3p
- hsa-miR-215-5p
- hsa-miR-892c-3p
- hsa-miR-760
